GO term: mitochondrial translational elongation
Species: Nakaseomyces glabratus CBS 138
Database: Gene Ontology annotations
Description: The successive addition of amino acid residues to a nascent polypeptide chain during protein biosynthesis in a mitochondrion.
Identifier: GO:0070125
Synonyms: mitochondrial translation elongation
Parent terms: is a translational elongation; part of mitochondrial translation
Aspect: biological process
Evidence codes: ISM sequence model; ISO sequence orthology

Genes annotated directly (23):
- tV(UAC)3mt: acts upstream of or within, ISM PMID:9023104; ISO PMID:12527359
- tK(UUU)4mt: acts upstream of or within, ISM PMID:9023104; ISO PMID:12527359
- tL(UAA)4mt: acts upstream of or within, ISM PMID:9023104; ISO PMID:12527359
- tD(GUC)10mt: acts upstream of or within, ISM PMID:9023104; ISO PMID:12527359
- tF(GAA)7mt: acts upstream of or within, ISM PMID:9023104; ISO PMID:12527359
- tM(CAU)9mt: acts upstream of or within, ISM PMID:9023104; ISO PMID:12527359
- tA(UGC)6mt: acts upstream of or within, ISM PMID:9023104; ISO PMID:12527359
- tP(UGG)8mt: acts upstream of or within, ISM PMID:9023104; ISO PMID:12527359
- tM(CAU)8mt: acts upstream of or within, ISM PMID:9023104; ISO PMID:12527359
- tS(GCU)4mt: acts upstream of or within, ISM PMID:9023104; ISO PMID:12527359
- tI(GAU)1mt: acts upstream of or within, ISM PMID:9023104; ISO PMID:12527359
- tT(UAG)1mt: acts upstream of or within, ISM PMID:9023104; ISO PMID:12527359
- tN(GUU)10mt: acts upstream of or within, ISM PMID:9023104; ISO PMID:12527359
- tC(GCA)4mt: acts upstream of or within, ISM PMID:9023104; ISO PMID:12527359
- tY(GUA)7mt: acts upstream of or within, ISM PMID:9023104; ISO PMID:12527359
- tG(UCC)3mt: acts upstream of or within, ISM PMID:9023104; ISO PMID:12527359
- tR(UCU)10mt: acts upstream of or within, ISM PMID:9023104; ISO PMID:12527359
- tT(UGU)4mt: acts upstream of or within, ISM PMID:9023104; ISO PMID:12527359
- tS(UGA)3mt: acts upstream of or within, ISM PMID:9023104; ISO PMID:12527359
- tQ(UUG)7mt: acts upstream of or within, ISM PMID:9023104; ISO PMID:12527359
- tH(GUG)7mt: acts upstream of or within, ISM PMID:9023104; ISO PMID:12527359
- tW(UCA)1mt: acts upstream of or within, ISM PMID:9023104; ISO PMID:12527359
- tE(UUC)10mt: acts upstream of or within, ISM PMID:9023104; ISO PMID:12527359
